microRNA set: fatty acid elongation monounsaturated fatty acid
Species: Homo sapiens
Database: miEAA, miRPathDB GO Biological process mature

microRNAs (1):
- hsa-miR-215-5p
